Set: protein localization to membrane (GO:0072657)
Species: Danio rerio
Database: FishEnrichr library GO Biological Process GeneRIF
Set type: genes linked to the term through PubMed papers that mention both

Genes (9):
192346, cc2d2a, crb2a, crb2b, crb3a, net1, olfm1a, olfm1b, rab8a
